Organism: Mus musculus
Source: MSigDB 2026.2.Mm, Mammalian Phenotype Ontology

Members (14):
Aifm1, Atoh7, Atxn7, Eif2b5, Epor, Hr, Lrp5, Mcoln1, Opa1, Opa3, Pde6b, Prdm13, Prom1, Sema4a

Set: MP_THIN_RETINA_INNER_PLEXIFORM_LAYER
reduced thickness of the retinal cell layer where bipolar and amacrine cell axons synapse with ganglion cell dendrites
Exact source: MP:0008513
